GO term: protein phosphatase 2B binding
Species: Gallus gallus
Database: Gene Ontology annotations
Description: Binding to a protein phosphatase 2B.
Identifier: GO:0030346
Synonyms: calcineurin binding
Parent terms: is a protein phosphatase binding
Aspect: molecular function
Evidence codes: IEA electronic annotation

Genes annotated directly (2):
- ATP2B4 (ATPase plasma membrane Ca2+ transporting 4): enables, IEA
- NFATC1 (nuclear factor of activated T-cells 1): enables, IEA
